Organism: Sus scrofa
Source: Gene Ontology annotations
Aspect: biological process
Evidence codes: IEA electronic annotation

Genes annotated directly (2):
- HES1 (hes family bHLH transcription factor 1): involved in, IEA
- WNT11 (Wnt family member 11): involved in, IEA

Further genes annotated to more specific terms (14):
- TCF21 (transcription factor 21)
- LHX1 (LIM homeobox 1)
- GATA3 (GATA binding protein 3)
- HS3ST3A1 (heparan sulfate-glucosamine 3-sulfotransferase 3A1)
- FGF1 (fibroblast growth factor 1)
- PAX2 (paired box 2)
- GREM1 (gremlin 1, DAN family BMP antagonist)
- WT1 (WT1 transcription factor)
- GDNF (glial cell derived neurotrophic factor)
- FOXD1 (forkhead box D1)
- SOX9 (SRY-box transcription factor 9)
- KIF26B (kinesin family member 26B)
- TMEM59L (transmembrane protein 59 like)
- HS3ST3B1 (heparan sulfate-glucosamine 3-sulfotransferase 3B1)

GO term: ureteric bud morphogenesis
The process in which the ureteric bud is generated and organized.
Identifier: GO:0060675
Parent terms: is a mesonephric tubule morphogenesis; part of ureteric bud development
Child terms with annotated genes: branching involved in ureteric bud morphogenesis (10); ureteric bud formation (3); ureteric bud elongation (2)
